Organism: Macaca mulatta
Source: Gene Ontology annotations
Aspect: biological process
Evidence codes: IEA electronic annotation

Genes annotated directly (1):
- EDNRB (endothelin receptor type B): involved in, IEA

GO term: renin secretion into blood stream
The regulated release of renin into the blood stream by juxtoglomerular cells.
Identifier: GO:0002001
Synonyms: renin release into blood stream
Parent terms: is a protein secretion; is a signal release; part of renal response to blood flow involved in circulatory renin-angiotensin regulation of systemic arterial blood pressure
